# KP1N

Organism: Homo sapiens
Source: Harmonizome dataset DepMap CRISPR Gene Dependency
Set type: cell line
Association: gene-cell line associations by sensitivity of cell line to gene knockdown
Measurement: relative cell proliferation

Pancreatic Adenocarcinoma cell line (Cancer Dependency Map)

Genes (1298):
PATE2, KRTAP24-1, NPFFR2, RESF1, IL33R, C12orf71, C11orf21, ANXA1, PTHLH, ERGIC2, PPP1R17, ACKR2, KATNAL1, ZNF729, ACSM3, CAPRIN2, LEKR1, C9orf43, EPHA3, NEK3, ZFP82, PPP4R1, BMPER, MYH15, PPEF2,
LRFN5, CDH16, MAN2A1, HBE1, RAPGEF4, PNP, THYN1, PFKP, AP5M1, ZNF569, SPIRE1, DCPH1, CFAP299, ADAMTS6, ISX, TCEAL7, CDC42BPA, DNAH6, U2AF1L4, CXCL10, PPFIBP1, LRG1, MORF4L2, ST8SIA4, PEX11G,
DYNC1I1, TREM1, ENTHD1, HLA-DPB1, ZFAND6, ZNF557, ST6GALNAC6, EMC9, FMO2, MUC7, RGN, BBS2, TMEM72, GFRAL, RETREG3, PGM2, HK1, CREB3L3, RALYL, GCM1, IFI44L, CMA1, KCNJ8, HCRTR2, CA13,
POLR3G, MYOT, CLIC5, FBXO34, ST6GALNAC4, ALDH3A1, KRTAP8-1, TGFBI, MYBL1, C6orf58, LMNTD1, TEX9, FRMPD1, GPX3, ZNF573, PROK2, SLC26A5, SCARB2, NRIP3, PTGS1, GLMP, SLFN5, SEMA4D, BAG1, GNAT3,
WFDC8, PBLD, KPNA5, TAF1L, RPGRIP1L, RUFY3, TOP6BL, TMEM45B, ZNF382, DENND6A, IRX5, ZNF567, GAL3ST3, OCM, PTPRN, CYP2C18, YES1, FAM81B, CPN1, PMEL, KNCN, BMAL2, ZNF420, LRRC49, TSPAN8,
GPR139, PGAP4, LRRIQ1, ABI2, KCTD7, BBS5, PATE3, ACYP2, GIN1, DSPP, FAM151A, ZNF385A, C19orf67, SLC7A10, CCNB3, PDIA6, ISLR, ZNF441, ATP5MC3, VDAC3, CTSG, ZNF566, FRAS1, RAB2B, CISD2,
DHH, KCNS2, ZNF264, PIDD1, FMR1NB, SLC43A3, PDP2, P2RY10, MAN1A1, XPO4, TMEM150C, CBLN3, FXYD5, LNP1, GJB5, CRISP2, LCN2, SHCBP1, GKAP1, PDLIM1, MCMDC2, TMTC1, TMEM232, ZNF680, FABP4,
DAPK1, DYRK3, EPS8L2, AGBL1, ZNF519, ALKBH6, EMB, ARL6IP5, CCDC138, TMEM14A, ZKSCAN5, DNAJC22, TMEM252, LGI3, SVEP1, ACVR2A, KNOP1, CCNG2, RASGEF1B, BHLHE41, KDELR3, TSPAN11, GML, GRHPR, SLC26A3,
ZNF527, STBD1, DOK1, ANO9, KIAA1958, TMEM168, TAL2, CGGBP1, ALG10, GKN1, JAM2, KLHL42, CCDC198, GHR, SCD5, COL3A1, LAMB2, UNC13C, PKP3, SPTA1, GCA, IL10, FLNB, KCNK2, TMEM150A,
KIAA0825, RAB25, HIGD1A, ZNF697, SOST, KRT26, HLA-DOA, ABCC1, TM9SF3, MYO1A, ZNF256, KAT14, CCDC152, CCL8, ZC3H12C, MBIP, AP3M1, C6orf47, TDP1, CHI3L1, FSD2, AK1, TRIM38, ILDR1, DENND2C,
DNAI7, BTG3, SESN3, CREB5, STK38, TFEC, ANP32B, HCST, PRDX3, TBK1, MYO10, TARBP2, SPAG8, ZNF664, ZNF560, TMEM123, PLSCR5, TEX261, SLC16A3, CA3, TTPA, ARHGEF40, C3, BTBD16, TLR4,
RNASE6, TAFA1, ZNF423, VTA1, CSF3, NAV3, ITPRIPL2, NDRG2, NAPEPLD, SLC9B2, FXYD3, MAGED1, PLPPR4, CPNE3, SPATA31F1, BBS9, IFITM10, RNASE9, JADE2, LTB, PEMT, VIPR1, SLC2A2, CD109, RAB43,
SH3TC1, CTHRC1, AOX1, RASSF6, LRRC59, ACSF3, MAP3K9, ADAM30, TP53I13, ZNF627, CPNE6, RETSAT, RNASE3, ANTXR2, GAS7, MACROD2, KLHDC1, EIF4E3, GPR75, AAK1, PPM1M, CEMP1, RSPO2, FCRL2, COL2A1,
KATNBL1, CATSPERG, HOXC4, KCNH5, PIP4P1, MT3, HMBOX1, COL28A1, KRT12, DNAJC12, WFDC3, LRRK2, NUDT15, AP4S1, KIRREL2, ICOS, ZBTB14, EFCAB14, TMEM98, PTPRJ, RTBDN, HECW1, AREL1, SCGB2B2, ADAMTS10,
ZNF266, POF1B, PTGDR2, TFAP2D, KCTD15, BBS1, MS4A2, DHRS2, NUP42, PID1, SPEM1, DTX3L, HELLS, GCNT3, CKMT2, TLR6, CARMIL3, SPACA3, CAPZA2, CLEC3B, ZNF530, CKAP2, C8orf34, ZNF727, TMIGD3,
SZT2, C1GALT1, RBM6, ADAMTS4, PIP5K1C, MTHFD2L, UGT2B28, GLS2, OPN1SW, LYRM7, CCDC24, TMEM33, RCHY1, WIPF3, AP1AR, PPP2R3A, PLAAT3, AMTN, KRT13, TTC39A, CAMKV, GSTM5, SEMA3G, APOBEC4, RNF183,
ST18, RNASE11, ALDOB, NUP188, ZNF30, ARHGAP25, CHST8, ZNF267, RPA4, GNAT2, PQBP1, TSPAN3, BEAN1, DERL3, IL1RAPL1, CDCA2, C10orf71, STAM2, ZNF138, FOXJ3, FGF10, WDR19, LGSN, ATF1, UBAP2,
TAFA4, DENND2B, MPPE1, TMEM50B, LRSAM1, PBXIP1, CDRT15, PKD2, ANKS6, PTGR1, PCDHGA6, EFNA5, PKIG, ELMOD3, HS3ST5, ZNF565, POLR1D, WDR45, ZNF564, NIPA1, PDE1B, FAP, BPNT2, CCL1, ABCC2,
ARG1, RAX2, PLEKHG1, RAB11FIP3, CXorf38, ZNF287, PUM1, CCL5, NSMAF, ANGPTL4, IKZF5, TNS2, SSBP2, SLCO5A1, POSTN, GARIN6, CEMIP2, GNPTG, FAM3B, VAX2, TMEM256, EPO, RNF17, OCIAD2, HIP1R,
ABHD4, ZNF41, HNRNPD, RALGPS2, ALDH7A1, GPR156, AFP, MNMIP1, B3GNT3, FAM3C, GNG12, RBIS, SDF2, ZNF691, ANKRD22, CFAP92, ATF6B, MTX3, KYNU, RASL10B, ZNF730, DSG2, LRRC1, GAPDHS, DGAT2L6,
FAR2, WNT1, PLOD2, ABCC12, TAF3, SMIM12, ZNF253, DORIP1, RASGRP4, MORC4, BTLA, MSRB3, HTR2A, CIMIP2B, AS3MT, LSR, SERINC5, SLFNL1, ENAM, PHYHIPL, RAD23A, ORMDL2, C16orf78, MS4A13, TOLLIP,
LYRM2, DMWD, SLC1A4, ARHGEF9, SLC24A1, DEFB129, CDRT15L2, DEFB128, RNFT1, CFAP91, LRRC18, SEC22C, SFTPB, GHITM, UBAC2, ABHD3, YLPM1, ARMS2, PTPRO, TMEM11, ZNF429, NR5A1, NPS, PRODH, ZNF470,
EFR3B, TPST1, TMEM248, INIP, AP3B2, RHOT1, ZNF428, SDR16C5, MSH6, FGF23, ZNF181, STON2, LGALS12, GPC2, SLC22A16, NLGN2, APBA3, CCDC17, FAM241B, CHRM5, NFATC4, FKBP14, TNK1, SMAP2, XAGE5,
LDHC, NKX6-3, ZNF383, SELENBP1, PPP2R5D, HNRNPUL1, ATG2B, ASPHD1, ZCCHC12, ZNF486, ZNF804B, LEPROTL1, TBC1D30, NLRC4, SPRR3, GGT5, ZNF621, ALDH3B2, NAA60, CMKLR2, TET2, BMP1, OPRPN, FUT3, PNPLA1,
ARL13A, LIPI, IL21R, SPATA6, TMPRSS11B, ZNF107, GALNT12, GAS2L3, MSMP, TTC16, TYROBP, ADAMTS15, FANCC, REM2, CA9, TMEM219, PLAC8, PGAP6, ANGPTL3, ZBTB6, GSDMA, PRDM4, XYLT1, SLC35F5, LYZL6,
TNFAIP1, TDG, RHBDL3, SYCE1, BICDL1, ULK4, NEMF, CNTD1, HAX1, PROS1, RGS18, LY6G5C, PLSCR4, REEP1, SLC35A3, TIMM17B, FAM229B, GJD2, MUCL3, ZNF233, GLYCTK, TOX3, PDILT, CFAP36, TRMT13,
ANKRD27, ARMCX4, KCNRG, YDJC, XK, BEST3, ESCO1, WDR62, SYT17, FOXE1, ZNF285, GON4L, DNAJC2, GPRC5B, TGM1, ATOSB, SFTPA1, TM7SF3, ITGB7, HSPB6, CALCOCO1, CIMAP3, MRTFA, HSD17B13, ZNF33B,
TP53AIP1, RHOG, R3HDML, TRIM52, FBXO16, IQCF5, NPM2, TRIM22, EPB41L4A, CCNDBP1, TNFRSF19, FUBP1, SPINK2, FAM209B, HEXIM2, NADK, RLN3, ANKRD13C, NRBF2, ADH7, PANK4, RET, PRSS50, MROH7, CHRNB1,
PILRA, INKA1, IL31RA, SPRED3, LRRC56, ODAM, CPLX3, MINAR2, APMAP, RAMP2, EPN2, OPRK1, KPNA4, PEPD, ASB16, SUN2, PDIA5, PLA1A, BCL2L2, C5orf15, GLRX, TSSK2, ZKSCAN4, TCEAL3, TMPRSS11F,
EXOC3L1, CREB3, TM9SF1, HSDL2, SACK1B, GAS2L2, TGOLN2, FAN1, GK5, EHHADH, ELMO1, LRTM1, SSH1, CYTH3, IST1, ACSM2A, VSNL1, HMOX1, IL18RAP, CANX, MFN1, MTRES1, ALMS1, FMO5, AXDND1,
PRR15L, ANXA4, RMDN1, SMUG1, NTMT1, NPBWR1, DENND5B, GMCL1, WDR41, SLCO1C1, AADACL3, IFNAR2, IFITM2, LDB2, DNAH9, APOF, HEPACAM, IFI30, NLRC5, CETP, HSD17B6, CDKL2, ADCY4, LAPTM5, HSPBAP1,
ECPAS, RNF175, IFI35, CCDC69, IMPA1, ZNF211, CEP85L, CCDC28B, PRKG2, TMPRSS11A, KIAA1586, ERBIN, XRCC4, POLR3D, KDM5C, SPINK13, TRAPPC3L, ODAPH, IL25, TMPRSS11E, C2CD5, TRERF1, TEX55, CD4, MYL1,
CXCL6, ADGRA2, ADAM21, ZMYM5, TRIM46, LRRD1, CD58, POLD4, CYP4Z1, DST, SENP7, CATSPERH, VN1R2, FGF9, ANP32D, ALDOC, OCEL1, MPP7, ADAMTS20, CBL, CCDC15, INPP5A, SERINC4, JAKMIP2, SLC9C1,
SPACDR, SRSF12, POU6F1, KCNMB3, SPN, PHF23, EPHA6, MOS, HMG20A, KRTAP26-1, CRLF3, REC8, GGTLC1, SLC17A4, DNAAF19, SMYD5, NEUROD6, RUFY1, DNAH14, KRT23, HAS2, CCER2, NLRP5, MAGEB3, ANKDD1B,
AGXT2, AP4M1, TMEM69, GRXCR1, DIS3L, ALPK2, COQ7, REXO1, MPST, STRN3, NOTCH4, CRACD, CCDC102A, NXPH1, ZNF658, LRRTM4, IDNK, AP4E1, MAGEC2, KLHDC8B, SLC75A1, NCALD, EOGT, CFDP1, FXYD6,
KPNA3, LURAP1, LINS1, ARL6IP1, RASL11B, CDK5R1, NME8, EZH1, SCN7A, ASH2L, CLVS1, SCAF4, ZPBP2, BBS4, LRP1B, SH3BP1, GFRA1, TMEM91, TPPP2, LTB4R, NUDT17, MFAP2, RAP1GAP, CR2, LEMD2,
MS4A6E, ACYP1, FAABTP, OAZ2, OAZ3, CDC20B, SV2B, NCS1, MAPK1, PUS10, NIPSNAP2, BLZF1, EIF2AK3, RPL10L, ZBTB7B, CCSER2, GNAQ, GAL, UBXN1, YPEL3, IL23A, NDUFA7, ZBTB39, FASTKD1, FTSJ1,
LRP3, LRIT2, SNX14, WEE2, SHBG, WFDC9, LPGAT1, BSX, TYW1, KRT222, WRAP53, DENND1B, IL13RA2, ACTL6B, MIB1, SLC25A39, CRMP1, DVL2, CD22, RHO, CATSPER2, SP6, MUL1, EPOR, FKBP10,
SLF2, CNPPD1, AACS, KLHL26, ZNF850, MYPN, GGN, ADGRG5, MDGA1, TSPAN6, TOR1A, ZNF792, NDRG4, CLIP3, TWSG1, ZNF385B, CAMKK2, ZZZ3, FZD7, IGSF9B, SACK1H, SHROOM4, CCL18, TM4SF20, SLC16A8,
DCSTAMP, PPIG, ZNF813, NGEF, CBLN1, PFKFB1, ZSWIM8, LRRC66, GPT2, ACSS3, ZNF302, HOXB1, RNASE4, MEX3A, FGD4, TRIM21, BCAR1, STON1, PRSS27, DDO, ELMO2, GALT, TBC1D10B, NT5DC1, MAP3K12,
C20orf173, PCGF6, CTLA4, IL17A, CAPG, C2, LPAR6, IGF1, DCAF12L1, CD1B, DTX4, TNFRSF13B, CCP110, TROAP, MTFR1, CYP2C8, ACADVL, SMPD4, CHD8, FCER2, CNP, GPR84, PPM1H, MCFD2, DCAKD,
SSTR1, YJEFN3, RAB4A, HAPLN1, DCAF11, PSENEN, CLPX, CDCP2, B9D2, FCAMR, ZNF70, HAL, LRRC55, GPCPD1, EXOC2, LMBR1L, UNC5CL, TBATA, TMPRSS15, LIMA1, ENPEP, ISYNA1, XKR8, ADAM11, WIPF2,
TMC4, PPP1R1C, CCRL2, PITPNM1, THAP5, DDA1, UGT2B11, WAC, INCA1, CRHBP, LARP4, TPH2, CCNI2, SECISBP2, TEX46, LSM14A, ARRDC2, CIDEB, HOMER1, CCNE2, SAPCD1, RNASE8, MYL7, PKP2, APLP1,
ACAP1, CIZ1, MYH4, MAN2C1, FAAH2, FGFBP2, PARP4, COP1, SLC26A8, CDC42EP2, ANKS3, CXCR6, ST3GAL1, KNSTRN, TMEM220, LSP1, TEX38, SYPL1, ATP12A, ATG4D, GPR179, MSANTD3, TUBA3C, STX19, AGO3,
ALOX15, GPALPP1, BRMS1L, NFKBIB, RHD, FASLG, ANKRD31, AMPD2, PDGFB, VPS13B, GPER1, PPP2R1B, USP19, FKBP9, FAM199X, TMEM82, NAPB, MYO3A, TCF24, CEP83, ALX3, CDCA7, FZD2, IP6K2, CA10,
CLEC4F, DOCK5, ASPRV1, ABHD15, HSF2BP, DEFB118, HOXB2, UTP14C, GPR137C, ANO8, ING5, SH3BGRL, PLEKHO2, NFX1, RND2, PTCHD4, CNPY1, CCDC172, LCMT1, CCDC66, RIPK2, ATP6V1B1, PEX13, TMEM97, FAM171A2,
LYSMD1, PCK2, PWWP3B, CD44, CCDC54, LGALS1, HTR1E, GOLT1A, DEGS1, IQCH, LOXL3, CCDC125, CLEC2A, ATP1A2, PTH2, LAMC3, ZNF562, KIRREL3, AFM, BRAP, AMPD1, GOLM1, CST7, TRAF7, CPLANE1,
KIF21A, SH3RF2, TRPV4, PSME3, PSMB11, PTH1R, TICAM2, IPO5, DET1, C6orf89, GMEB2, TMEM39A, KLHL3, CASP8, HSP90AB1, TXNDC9, DNAJC27, KRTAP23-1, DOCK6, AP2B1, DNAJC5, GNG3, PXN, ACTRT2, CAPS,
CTSH, DKK4, SYT14, ZNF354C, ZNF215, STAU1, NXN, ABHD16A, PNPLA8, SPMAP2L, INHBE, STAC3, PTGS2, KBTBD4, SORBS3, SOX15, ZNF674, DOLPP1, RSPH9, TMEM209, KITLG, LIN37, RAB3A, ATG2A, CSAD,
ZMYND10, PHF21B, PDXDC1, DNAJC16, HSPA2, ZNF544, ANKIB1, TWF1, SOBP, MKRN3, CRB1, CFAP144, NPNT, NEUROD4, ITGB3, KRTAP16-1, EIF4H, BCL7B, ESCO2, SAP25, ZBBX, ARF3, TRAP1, KRT28, CSAG1,
ADCYAP1R1, SEZ6L2, IMPACT, ENG, MYO1D, LHFPL5, NFYA, CWC25, KHDC4, CLDN12, SREK1IP1, MRPL1, SPRR4, PTPRR, ACADM, GLYATL3, STK11, CEP55, KLRB1, GUSB, GAB4, ADGRB2, MYO9B, SYBU, FAM124B,
ZNF687, CRHR1, EAF2, CEACAM19, INSL3, CEND1, NUP58, TSPAN2, KDM3A, NCCRP1, TEC, NAT8, NR4A3, CORO2B, MCM9, UBQLN3, SRI, EBPL, IGF2, STEEP1, MAG, KRTAP5-11, LNX1

Link: https://depmap.org/portal/cell_line/ACH-001107
